Organism: Homo sapiens
Source: Rat Genome Database disease ontology annotations
Evidence codes: EXP inferred from experiment; IAGP association of genotype and phenotype; ISO sequence orthology; ISS sequence or structural similarity

Genes annotated directly (157):
- CTC1: IAGP from ClinVar PMID:22899577
- KLHL40: IAGP from ClinVar PMID:23746549
- TNXB: IAGP from ClinVar PMID:25741868
- TAPT1 (transmembrane anterior posterior transformation 1): IAGP from ClinVar PMID:25741868
- FGFR3 (fibroblast growth factor receptor 3): EXP from CTD PMID:17963255
- SLC2A1: IAGP from ClinVar PMID:10980529
- STAG2: IAGP from ClinVar PMID:25741868
- NEDD4L: EXP from CTD PMID:27694961
- TGFB3: EXP from CTD PMID:26971374; ISO PMID:17097601
- TGDS (TDP-glucose 4,6-dehydratase): IAGP from ClinVar PMID:25480037
- FZD4: EXP from CTD PMID:17103440
- CTCF: IAGP from ClinVar; IAGP from ClinVar PMID:25741868
- IRF6: EXP from CTD PMID:17041601; IAGP PMID:12219090; IAGP from ClinVar PMID:12920575; 3 more
- FGF8: EXP from CTD PMID:17963255
- AMOTL1: IAGP from ClinVar; IAGP from ClinVar PMID:25741868
- TGFB2 (transforming growth factor beta 2): EXP from CTD PMID:25450421
- SPTAN1: IAGP from ClinVar PMID:25741868
- TMCO1: IAGP from ClinVar PMID:20018682; IAGP from ClinVar PMID:25741868
- GNB1: IAGP from ClinVar PMID:25741868
- BRAF: IAGP from ClinVar PMID:17551924
- SRCAP: IAGP from ClinVar PMID:23621943; IAGP from ClinVar PMID:25741868
- C2CD3: IAGP from ClinVar PMID:25741868
- PKHD1 (PKHD1 ciliary IPT domain containing fibrocystin/polyductin): IAGP from ClinVar PMID:25741868
- BNC2: EXP from CTD PMID:19706529
- DDX3X: IAGP from ClinVar; IAGP from ClinVar PMID:25741868
- NOS3: EXP from CTD PMID:21254359
- FLNA (filamin A): IAGP from ClinVar PMID:26404489
- NECTIN1: IAGP PMID:10932188
- CHD4: IAGP from ClinVar PMID:25741868
- CHD7: IAGP from ClinVar PMID:16169932; IAGP from ClinVar PMID:16400610; IAGP from ClinVar PMID:16763960; 2 more
- KDM1A: IAGP from ClinVar PMID:24838796
- CASK: EXP from CTD PMID:9787075; ISO PMID:9787075
- COL2A1: EXP from CTD PMID:15562585; IAGP from ClinVar PMID:10353778; IAGP from ClinVar PMID:15895462; 3 more | susceptibility, IAGP PMID:20672350
- TCOF1: IAGP from ClinVar PMID:28492532
- SHANK1: IAGP from ClinVar PMID:25741868
- SIN3A: IAGP from ClinVar PMID:25741868
- MTHFD1: susceptibility, IAGP PMID:18661527
- ASXL3: IAGP from ClinVar; IAGP from ClinVar PMID:25741868
- IRAK1 (interleukin 1 receptor associated kinase 1): IAGP from ClinVar PMID:25741868
- MYH6: IAGP from ClinVar PMID:25741868
- MED12: IAGP from ClinVar PMID:28492532
- OGT: IAGP from ClinVar PMID:25741868
- TFAP2A: IAGP from ClinVar PMID:21204207
- GBE1: IAGP from ClinVar PMID:25741868
- TBX2 (T-box transcription factor 2): IAGP from ClinVar PMID:25741868
- TTN: IAGP from ClinVar PMID:17576681; IAGP from ClinVar PMID:25741868
- KMT2D (lysine methyltransferase 2D): IAGP from ClinVar PMID:16199547; IAGP from ClinVar PMID:21280141; IAGP from ClinVar PMID:25741868
- TUBB: IAGP from ClinVar PMID:25741868
- FGF10: EXP from CTD PMID:17963255
- MNT: EXP from CTD PMID:15028671
- TBX22: IAGP PMID:12374769; IAGP from ClinVar PMID:25741868
- ZNF532: IAGP from ClinVar PMID:25741868
- KCNT1: IAGP from ClinVar PMID:25741868
- SIM2: EXP from CTD PMID:12203729
- SUMO1: EXP from CTD PMID:16990542
- CDC42 (cell division cycle 42): IAGP from ClinVar PMID:25741868; ISS from MouseDO
- ZC4H2: IAGP from ClinVar; IAGP from ClinVar PMID:25741868
- FGFR2: EXP from CTD PMID:17963255; IAGP from ClinVar PMID:10067911
- CHUK: EXP from CTD PMID:10346820
- BICD2: IAGP from ClinVar PMID:23664119
- GDI1: IAGP from ClinVar PMID:25741868
- GDF6: IAGP PMID:18716610
- GATA6: ISO PMID:27391658
- EP300: IAGP from ClinVar PMID:25741868
- MEIS2: IAGP from ClinVar PMID:25741868; IAGP PMID:30291340
- MYC: EXP from CTD PMID:24859337
- RERE: ISO PMID:33772547
- HCFC1: IAGP from ClinVar PMID:25741868
- ACTB: IAGP from ClinVar PMID:25741868
- GJA1: IAGP from ClinVar PMID:28492532
- SHH (sonic hedgehog signaling molecule): ISO PMID:17097601
- ZBTB10 (zinc finger and BTB domain containing 10): IAGP from ClinVar PMID:25741868
- MTHFS: EXP from CTD PMID:21254359
- KMT2C: IAGP from ClinVar PMID:25741868
- BHMT2 (betaine--homocysteine S-methyltransferase 2): EXP from CTD PMID:21254359
- KIF1A: IAGP from ClinVar PMID:25741868
- TGFB1: EXP from CTD PMID:25450421
- CEP120: IAGP from ClinVar PMID:25251415; IAGP from ClinVar PMID:25741868
- OFD1: IAGP from ClinVar PMID:25741868
- AP2M1: IAGP from ClinVar PMID:25741868
- RARG: EXP from CTD PMID:21807577
- HUWE1: IAGP from ClinVar PMID:25741868
- SHOX2: ISO PMID:16141225
- ARHGAP29: IAGP from ClinVar PMID:25741868
- CC2D2A: IAGP from ClinVar PMID:16199547
- FLNB: IAGP from ClinVar PMID:16752402 | susceptibility, IAGP PMID:20634891
- SMC1A: IAGP from ClinVar PMID:25125236
- TGFBR2: IAGP from ClinVar PMID:25741868
- FGF3: EXP from CTD PMID:17963255
- ARID1B: IAGP from ClinVar PMID:21801163
- MID1: IAGP from ClinVar PMID:16757948; IAGP from ClinVar PMID:17221865
- DLG1: EXP from CTD PMID:11238884; IAGP from ClinVar
- LRRC8A: IAGP from ClinVar PMID:25741868
- PAX9: ISO PMID:17097601
- NIPBL: IAGP from ClinVar PMID:25741868
- MYO7A: IAGP from ClinVar PMID:25741868
- SPRY2: EXP from CTD PMID:17576140
- SMARCA4: IAGP from ClinVar PMID:22426308
- RAC1: IAGP from ClinVar PMID:25741868
- PAX6: IAGP from ClinVar PMID:18483559
- ANKRD11: IAGP from ClinVar PMID:25741868
- CBFB: EXP from CTD PMID:17022082
- KAT6B: IAGP from ClinVar PMID:25741868
- HBB: IAGP from ClinVar PMID:11830454; IAGP from ClinVar PMID:15181845
- SYNCRIP (synaptotagmin binding cytoplasmic RNA interacting protein): IAGP from ClinVar PMID:25741868
- AFF3: IAGP from ClinVar PMID:25741868
- PPP3CA (protein phosphatase 3 catalytic subunit alpha): IAGP from ClinVar PMID:25741868
- MAU2: IAGP from ClinVar PMID:25741868
- RYK: EXP from CTD PMID:10932185
- EGF: EXP from CTD PMID:11399798
- MSX1: EXP from CTD PMID:12163415; IAGP PMID:12807959
- ABL1: IAGP from ClinVar PMID:28492532
- NAA15 (N-alpha-acetyltransferase 15, NatA auxiliary subunit): IAGP from ClinVar PMID:25741868
- APC2: IAGP from ClinVar PMID:32641753
- FGF7: EXP from CTD PMID:17963255
- KIF7: EXP from CTD PMID:21552264
- SLC19A1: EXP from CTD PMID:21254359
- PIEZO2: IAGP from ClinVar PMID:24726473
- MTR: EXP from CTD PMID:21254359
- ROR2 (ROR family WNT receptor 2): IAGP from ClinVar | susceptibility, IAGP PMID:22490406
- KLHL7: IAGP from ClinVar PMID:25741868
- AMER1: IAGP from ClinVar PMID:19079258; IAGP from ClinVar PMID:25741868
- CREBBP: IAGP from ClinVar PMID:25741868
- NUP188: IAGP from ClinVar PMID:25741868
- LOXL3: IAGP from ClinVar PMID:25741868
- UBE2I: IAGP from ClinVar PMID:25741868
- SDC2: IAGP PMID:18716610
- GLI3: ISO PMID:18816854
- RAB3GAP2: IAGP from ClinVar PMID:25741868
- PDGFRA: EXP from CTD PMID:18264099
- COL11A1: IAGP from ClinVar PMID:25741868
- FGFR1: EXP from CTD PMID:17963255
- PKD1L1: IAGP from ClinVar PMID:25741868
- ARID1A (AT-rich interaction domain 1A): IAGP from ClinVar PMID:23097632
- PGAP3: IAGP from ClinVar PMID:24439110; IAGP from ClinVar PMID:25741868
- TCF12: IAGP from ClinVar PMID:25741868
- GRHL3: IAGP from ClinVar PMID:27018475
- NEB: IAGP from ClinVar PMID:25741868
- DYNC2H1 (dynein cytoplasmic 2 heavy chain 1): IAGP from ClinVar PMID:24183451
- COL11A2: IAGP from ClinVar; IAGP PMID:20672350; IAGP PMID:22112025; 1 more
- TNFRSF13B: IAGP from ClinVar PMID:16007086
- TP63: EXP from CTD PMID:11462173; IAGP from ClinVar PMID:10535733; IAGP from ClinVar PMID:16691622; 1 more
- SATB2: EXP from CTD PMID:16960803; IAGP from ClinVar PMID:17377962; IAGP from ClinVar PMID:25356970; 1 more
- INPP5E: IAGP from ClinVar PMID:15786477
- PTCH1: EXP from CTD PMID:16405370
- TBX1 (T-box transcription factor 1): ISO PMID:25556186; ISO PMID:30121012
- DNAH11: IAGP from ClinVar PMID:24033266
- FOXG1: IAGP from ClinVar PMID:28492532
- SKI: IAGP from ClinVar PMID:23023332
- SOX11: IAGP from ClinVar PMID:25741868
- MEG3: EXP from CTD PMID:33812962
- FGF9: EXP from CTD PMID:17963255
- TYMS: EXP from CTD PMID:21254359
- RUNX2: IAGP from ClinVar PMID:10545612
- FRYL: IAGP from ClinVar PMID:25741868
- FGF2: EXP from CTD PMID:17963255
- PITX2: ISO PMID:12975342

Genes annotated directly: IAGP from ClinVar (26):
AFF2, CSNK2B, EFTUD2, FAT4, FRMPD4, IDH2, INPP1, KCNK9, KDM5B, MMP25, MMP3, MTHFR, NDC1, NEK9, PACS2, PHF6, PIBF1, PIGL, RAB3GAP1, RECQL4, SF3B4, SMARCA2, SOX9, TAF1, TBX10,
TENM4

Genes annotated directly: ISS from MouseDO (4):
GOLGB1, PRMT1, SIX2, SPECC1L

Further genes annotated to more specific terms (25):
ALX1, BCHE, BMP4, CACNA1E, CDH1, CFAP57, CHST3, COL21A1, CTNND1, FAM20C, FOXE1, GZF1, HNRNPK, HOXA2, LRRC32, MAPRE2, MED25, PGM1, PLOD2, RIPK4, SETD5, STAC3, TOX3, VHL, YAP1

Disease: cleft palate
An orofacial cleft characterized by a fissure of the soft and/or hard palate, due to faulty fusion of the two plates of the skull that form the hard palate.
Identifier: DOID:674
Synonyms: cleft palates; CP; CPI; palatoschisis; uranostaphyloschisis
Parent terms: is a orofacial cleft; is a Jaw Abnormalities; is a Mouth Abnormalities
Child terms with annotated genes: Bamforth-Lazarus syndrome (2); popliteal pterygium syndrome (3); Van der Woude syndrome (4); Rapp-Hodgkin syndrome (1); congenital myopathy 13 (1); X-linked cleft palate with or without ankyloglossia (1); EEC syndrome (2); periventricular nodular heterotopia 7 (1); Kniest dysplasia (1); blepharocheilodontic syndrome (2); Opitz GBBB syndrome (1); frontonasal dysplasia 3 (1); ankyloblepharon-ectodermal defects-cleft lip/palate syndrome (1); isolated cleft palate (3); cleft soft palate (9); uveal coloboma-cleft lip and palate-intellectual disability (1); distal arthrogryposis type 3 (1); cleft palate, cardiac defects, and intellectual disability (1); multiple benign circumferential skin creases on limbs (2); Larsen syndrome (3); Cleft Palate, Proliferative Retinopathy, and Developmental Delay (1); Raine Syndrome (1); Cleft Palate with Ankyloglossia (1); Cleft Palate, Psychomotor Retardation, and Distinctive Facial Features (1); Kapur-Toriello Syndrome (1); Arthrogryposis, Cleft Palate, Craniosynostosis, and Impaired Intellectual Development (1); Hardikar Syndrome (1); Au-Kline Syndrome (4); Cleft Lip with or without Cleft Palate, Nonsyndromic, 7 (2); Microtia, Hearing Impairment, and Cleft Palate (1); Holoprosencephaly, Ectrodactyly, and Bilateral Cleft Lip/Palate (1); Basel-Vanagaite-Smirin-Yosef syndrome (1)
